Organism: Rattus norvegicus
Source: Rat Genome Database Pathway Ontology annotations
Evidence codes: ISO sequence orthology

Genes annotated directly: ISO from SMPDB (22):
- Acat2 (acetyl-CoA acetyltransferase 2)
- Cyp51 (cytochrome P450, family 51)
- Dhcr24 (24-dehydrocholesterol reductase)
- Ebp (EBP, cholestenol delta-isomerase)
- Fdft1 (farnesyl diphosphate farnesyl transferase 1)
- Fdps (farnesyl diphosphate synthase)
- Ggps1 (geranylgeranyl diphosphate synthase 1)
- Hmgcr (3-hydroxy-3-methylglutaryl-CoA reductase)
- Hmgcs1 (3-hydroxy-3-methylglutaryl-CoA synthase 1)
- Hsd17b7 (hydroxysteroid (17-beta) dehydrogenase 7)
- Idi1 (isopentenyl-diphosphate delta isomerase 1)
- Lipa (lipase A, lysosomal acid type)
- Lss (lanosterol synthase)
- Msmo1 (methylsterol monooxygenase 1)
- Mvd (mevalonate diphosphate decarboxylase)
- Mvk (mevalonate kinase)
- Nsdhl (NAD(P) dependent 3-beta-hydroxysteroid dehydrogenase NSDHL)
- Pmvk (phosphomevalonate kinase)
- Sc5d (sterol-C5-desaturase)
- Soat1 (sterol O-acyltransferase 1)
- Sqle (squalene epoxidase)
- Tm7sf2 (transmembrane 7 superfamily member 2)

Pathway: pamidronate pharmacodynamics pathway
The pathway of pamidronate-target interaction and of the biochemical or physiological responses to drug. Pamidronate is a nitrogenous bisphosphonate drug used to treat bone diseases. Genetic variations can cause differences in the response of the organism to the drug.
Identifier: PW:0002177
Parent terms: is a nitrogenous bisphosphonate pharmacodynamics pathway; is a pamidronate drug pathway
